cfa-miR-135b
Canis lupus familiaris, miRDB v6.0

Method: targets predicted by MirTarget, scored from 50 to 100; a score above 80 is most likely real

Predicted targets, score 80 to 90 (76):
- ACVR1B (activin A receptor type 1B)
- ADO (2-aminoethanethiol dioxygenase)
- ANXA7 (annexin A7)
- APLF (aprataxin and PNKP like factor)
- ARL9 (ADP ribosylation factor like GTPase 9)
- ATG14 (autophagy related 14)
- BMAL1 (basic helix-loop-helix ARNT like 1)
- BMPER (BMP binding endothelial regulator)
- BNIP1 (BCL2 interacting protein 1)
- BOLL (boule homolog, RNA binding protein)
- C4H1orf198 (chromosome 4 C1orf198 homolog)
- CAAP1 (caspase activity and apoptosis inhibitor 1)
- CADM3 (cell adhesion molecule 3)
- CAP2 (cyclase associated actin cytoskeleton regulatory protein 2)
- CASP8AP2 (caspase 8 associated protein 2)
- CHMP4B (charged multivesicular body protein 4B)
- CORO2A (coronin 2A)
- CPLX2 (complexin 2)
- ELK3 (ETS transcription factor ELK3)
- ELOVL6 (ELOVL fatty acid elongase 6)
- ENTPD7 (ectonucleoside triphosphate diphosphohydrolase 7)
- ERGIC2 (ERGIC and golgi 2)
- FGF11 (fibroblast growth factor 11)
- FOXN2 (forkhead box N2)
- FRMPD4 (FERM and PDZ domain containing 4)
- GK5 (glycerol kinase 5)
- GLT6D1 (glycosyltransferase 6 domain containing 1)
- GSK3B (glycogen synthase kinase 3 beta)
- IP6K3 (inositol hexakisphosphate kinase 3)
- JAK2 (Janus kinase 2)
- KALRN (kalirin RhoGEF kinase)
- KCNAB3 (potassium voltage-gated channel subfamily A regulatory beta subunit 3)
- KCND1 (potassium voltage-gated channel subfamily D member 1)
- KHDRBS3 (KH RNA binding domain containing, signal transduction associated 3)
- LOC607729 (A disintegrin and metallopeptidase domain 3-like)
- LONRF1 (LON peptidase N-terminal domain and ring finger 1)
- LZIC (leucine zipper and CTNNBIP1 domain containing)
- MAN1A1 (mannosidase alpha class 1A member 1)
- MBOAT1 (membrane bound O-acyltransferase domain containing 1)
- MTSS1 (MTSS I-BAR domain containing 1)
- MYPOP (Myb related transcription factor, partner of profilin)
- NADK2 (NAD kinase 2, mitochondrial)
- NFATC1 (nuclear factor of activated T cells 1)
- NXPH1 (neurexophilin 1)
- ORC5 (origin recognition complex subunit 5)
- PBK (PDZ binding kinase)
- PEX11A (peroxisomal biogenesis factor 11 alpha)
- PGAM1 (phosphoglycerate mutase 1)
- PHLDB2 (pleckstrin homology like domain family B member 2)
- PIK3R2 (phosphoinositide-3-kinase regulatory subunit 2)
- PTPN3 (protein tyrosine phosphatase non-receptor type 3)
- RNF43 (ring finger protein 43)
- ROBO1 (roundabout guidance receptor 1)
- RSPO2 (R-spondin 2)
- SCN2B (sodium voltage-gated channel beta subunit 2)
- SDCBP (syndecan binding protein)
- SERAC1 (serine active site containing 1)
- SLC12A6 (solute carrier family 12 member 6)
- SLC24A2 (solute carrier family 24 member 2)
- SLC25A5 (solute carrier family 25 member 5)
- SLC39A13 (solute carrier family 39 member 13)
- SLCO5A1 (solute carrier organic anion transporter family member 5A1)
- SMIM15 (small integral membrane protein 15)
- SNX16 (sorting nexin 16)
- SSR2 (signal sequence receptor subunit 2)
- SYT3 (synaptotagmin 3)
- TEFM (transcription elongation factor, mitochondrial)
- TESMIN (testis expressed metallothionein like protein)
- TGDS (TDP-glucose 4,6-dehydratase)
- TP63 (tumor protein p63)
- TSTD2 (thiosulfate sulfurtransferase like domain containing 2)
- VAMP2 (vesicle associated membrane protein 2)
- ZCCHC14 (zinc finger CCHC-type containing 14)
- ZNF461 (zinc finger protein 461)
- ZNF518A (zinc finger protein 518A)
- ZNF662 (zinc finger protein 662)

Predicted targets, score 90 to 100 (20):
- ZBTB35 (zinc finger and BTB domain containing 35)
- C1H18orf54 (chromosome 1 C18orf54 homolog)
- EBF1 (EBF transcription factor 1)
- TOPORS (TOP1 binding arginine/serine rich protein, E3 ubiquitin ligase)
- KCNJ6 (potassium inwardly rectifying channel subfamily J member 6)
- BRWD1 (bromodomain and WD repeat domain containing 1)
- USP15 (ubiquitin specific peptidase 15)
- RGL1 (ral guanine nucleotide dissociation stimulator like 1)
- PPM1E (protein phosphatase, Mg2+/Mn2+ dependent 1E)
- ZNRF3 (zinc and ring finger 3)
- CHSY1 (chondroitin sulfate synthase 1)
- LZTS1 (leucine zipper tumor suppressor 1)
- HPS5 (HPS5 biogenesis of lysosomal organelles complex 2 subunit 2)
- FYB2 (FYN binding protein 2)
- RASAL2 (RAS protein activator like 2)
- CPLX1 (complexin 1)
- SMIM13 (small integral membrane protein 13)
- MOB1B (MOB kinase activator 1B)
- KIF3B (kinesin family member 3B)
- DAG1 (dystroglycan 1)

Transcript models since retired from RefSeq, score 80 or more (188):
XM_003434511, XM_003434969, XM_003434970, XM_003434973, XM_003639537, XM_003639610, XM_005615289, XM_005615387, XM_005615388, XM_005615683, XM_005616231, XM_005617209, XM_005617469, XM_005618172, XM_005618830, XM_005618831, XM_005619188, XM_005619513, XM_005619514, XM_005619515, XM_005620247, XM_005620248, XM_005620586, XM_005621128, XM_005621187,
XM_005621188, XM_005621189, XM_005621190, XM_005621714, XM_005621729, XM_005622390, XM_005622391, XM_005622392, XM_005622393, XM_005622394, XM_005622396, XM_005622974, XM_005624958, XM_005625570, XM_005625690, XM_005625691, XM_005625693, XM_005625694, XM_005626910, XM_005626911, XM_005627034, XM_005627035, XM_005627037, XM_005627039, XM_005627725,
XM_005627870, XM_005628830, XM_005628831, XM_005629180, XM_005629929, XM_005631023, XM_005631383, XM_005631384, XM_005631386, XM_005631391, XM_005631392, XM_005632318, XM_005632319, XM_005633683, XM_005633685, XM_005633686, XM_005633688, XM_005633733, XM_005633757, XM_005634318, XM_005634319, XM_005634320, XM_005635768, XM_005636401, XM_005638127,
XM_005638751, XM_005638752, XM_005639576, XM_005639577, XM_005639578, XM_005639579, XM_005639580, XM_005639829, XM_005639830, XM_005640065, XM_005640370, XM_005640371, XM_005640827, XM_014106735, XM_014107182, XM_014107183, XM_014107184, XM_014107589, XM_014108042, XM_014108309, XM_014108589, XM_014108590, XM_014108704, XM_014109247, XM_014109248,
XM_014109308, XM_014109415, XM_014109750, XM_014109751, XM_014109752, XM_014109753, XM_014109754, XM_014109756, XM_014109779, XM_014110199, XM_014110200, XM_014110201, XM_014110635, XM_014110822, XM_014111256, XM_014111739, XM_014111995, XM_014113492, XM_014113532, XM_014113922, XM_014114706, XM_014114989, XM_014114992, XM_014115114, XM_014115115,
XM_014115116, XM_014115117, XM_014115484, XM_014115659, XM_014115662, XM_014115664, XM_014116237, XM_014116483, XM_014116697, XM_014116700, XM_014116701, XM_014116703, XM_014116950, XM_014117079, XM_014117248, XM_014117444, XM_014117832, XM_014118027, XM_014118028, XM_014118373, XM_014118374, XM_014118693, XM_014118694, XM_014118870, XM_014118915,
XM_014119203, XM_014119229, XM_014119440, XM_014119441, XM_014119548, XM_014120231, XM_014120468, XM_014120777, XM_014120856, XM_014121300, XM_014121303, XM_014121354, XM_014122611, XM_014122612, XM_014122613, XM_014122614, XM_534537, XM_535270, XM_537975, XM_541226, XM_544664, XM_544814, XM_546292, XM_546818, XM_547425,
XM_547668, XM_548338, XM_843366, XM_845243, XM_846410, XM_846516, XM_848259, XM_849086, XM_849480, XM_858670, XM_858757, XM_859725, XM_859741
